Organism: Mus musculus
Source: Gene Ontology annotations
Aspect: molecular function
Evidence codes: IEA electronic annotation; ISO sequence orthology; ISS sequence or structural similarity

Genes annotated directly (1):
- Slc25a26 (solute carrier family 25 (mitochondrial carrier, phosphate carrier), member 26): enables, ISS; IEA; ISO

GO term: S-adenosyl-L-methionine:S-adenosyl-L-homocysteine antiporter activity
Catalysis of the reaction: S-adenosyl-L-homocysteine(out) + S-adenosyl-L-methionine(in) = S-adenosyl-L-homocysteine(in) + S-adenosyl-L-methionine(out).
Identifier: GO:0180003
Parent terms: is a S-adenosyl-L-methionine transmembrane transporter activity; is a amino acid transmembrane transporter activity; is a purine nucleoside transmembrane transporter activity; is a antiporter activity; is a carboxylic acid transmembrane transporter activity; is a modified amino acid transmembrane transporter activity
